Organism: Rattus norvegicus
Source: Gene Ontology annotations
Aspect: biological process
Evidence codes: IBA biological aspect of ancestor; IDA direct assay; ISO sequence orthology

Genes annotated directly (3):
- Chp1 (calcineurin-like EF-hand protein 1): involved in, IDA PMID:8626580; IBA
- LOC120102456 (calcineurin B homologous protein 1-like): involved in, IBA
- Sec61g (Sec61 translocon subunit gamma): involved in, ISO

Further genes annotated to more specific terms (22):
Pex16, Pex26, Calm1, Atp2a2, Vcam1, Calm3, Snap29, Atg14, Icam1, Vamp8, Zfyve27, Calm2, Rock1, Vmp1, Ezr, Stx17, Rab7a, Selenon, Msn, Snx3, Pdzd8, Stxbp3

GO term: membrane docking
The initial attachment of a membrane or protein to a target membrane. Docking requires only that the proteins come close enough to interact and adhere.
Identifier: GO:0022406
Parent terms: is a cellular process
Child terms with annotated genes: membrane to membrane docking (6); protein to membrane docking (5); organelle localization by membrane tethering (11)
